Disease: Stargardt disease 5
Species: Danio rerio
Database: Alliance of Genome Resources disease annotations
Description: A stargardt disease that is characterized by onset of macular dystrophy in the fifth decade of life, with mildly reduced visual acuity and normal amplitudes on electroretinography and has material basis in homozygous mutation in the RDH8 gene on chromosome 19p13.
Identifier: DOID:0061240
Synonyms: STGD5
Parent terms: is a autosomal recessive disease; is a Stargardt disease
Evidence codes: IEA electronic annotation

Associated genes (2):
- rdh8a (retinol dehydrogenase 8a): implicated via orthology, IEA based on RDH8 (Hsa)
- rdh8b (retinol dehydrogenase 8b): implicated via orthology, IEA based on RDH8 (Hsa)
